Organism: Caenorhabditis elegans
Source: Gene Ontology annotations
Aspect: biological process
Evidence codes: IBA biological aspect of ancestor; IDA direct assay; IEA electronic annotation; IMP mutant phenotype

Genes annotated directly (8):
- cebp-1 (CCAAT/enhancer-binding protein homolog 1): involved in, IMP (occurs in touch receptor neuron) PMID:21368137
- cls-2 (Protein CLASP-2;TOG domain-containing protein): involved in, IDA PMID:25866924
- dlk-1 (Mitogen-activated protein kinase kinase kinase dlk-1): involved in, IMP (occurs in touch receptor neuron) PMID:21368137
- F54A3.2 (TOG domain-containing protein): involved in, IEA; IBA
- ptl-1 (Microtubule-associated protein): involved in, IDA PMID:8937984
- T08D2.8 (TOG domain-containing protein): involved in, IEA
- tppp-1 (Tubulin polymerization-promoting protein homolog): involved in, IEA; IBA
- zyg-9 (Zygote defective protein 9): involved in, IEA; IBA

Further genes annotated to more specific terms (3):
gip-1 nud-2 tbg-1

GO term: microtubule polymerization
The addition of tubulin heterodimers to one or both ends of a microtubule.
Identifier: GO:0046785
Synonyms: microtubule assembly
Parent terms: is a microtubule polymerization or depolymerization; is a protein polymerization; is a supramolecular fiber organization
Child terms with annotated genes: microtubule nucleation (3)
